Organism: Candida tropicalis MYA-3404
Source: Gene Ontology annotations
Aspect: molecular function
Evidence codes: IEA electronic annotation

Genes annotated directly (2):
- SLA1 (cytoskeletal protein-binding protein): enables, IEA
- VPS36 (ESCRT-II subunit protein): enables, IEA

GO term: ubiquitin binding
Binding to ubiquitin, a protein that when covalently bound to other cellular proteins marks them for proteolytic degradation.
Identifier: GO:0043130
Parent terms: is a ubiquitin-like protein binding
